GO term: purine nucleobase binding
Species: Macaca mulatta
Database: Gene Ontology annotations
Description: Binding to a purine nucleobase, an organic nitrogenous base with a purine skeleton.
Identifier: GO:0002060
Synonyms: purine base binding
Parent terms: is a nucleobase binding
Aspect: molecular function
Evidence codes: IEA electronic annotation

Genes annotated directly (1):
- PYGL (glycogen phosphorylase L): enables, IEA
